# tachykinin receptor signaling pathway

Organism: Homo sapiens
Source: Gene Ontology annotations
Aspect: biological process
Evidence codes: IBA biological aspect of ancestor; IDA direct assay; IEA electronic annotation; IMP mutant phenotype; TAS traceable author statement

A G protein-coupled receptor signaling pathway initiated by tachykinin binding to its receptor on the surface of a target cell, and ending with the regulation of a downstream cellular process. Tachykinin is a short peptide with the terminal sequence (Phe-X-Gly-Leu-Met-NH2).

Genes annotated directly (8):
- TAC4 (tachykinin precursor 4): involved in, IDA PMID:12716968; IBA
- TAC1 (tachykinin precursor 1): involved in, IDA PMID:12716968; IEA; IBA
- TACR2 (tachykinin receptor 2): involved in, TAS PMID:8307161
- TACR1 (tachykinin receptor 1): involved in, IMP PMID:12716968; IDA PMID:17986524; TAS PMID:8985172
- GRK2 (G protein-coupled receptor kinase 2): involved in, IDA PMID:17986524
- GRK5 (G protein-coupled receptor kinase 5): involved in, IDA PMID:17986524
- TAC3 (tachykinin precursor 3): involved in, TAS PMID:10866201; IEA
- TACR3 (tachykinin receptor 3): involved in, TAS PMID:8990205

Further genes annotated to more specific terms (1):
GNAQ

Identifier: GO:0007217
Synonyms: tachykinin signalling pathway
Parent terms: is a G protein-coupled receptor signaling pathway
Child terms with annotated genes: phospholipase C-activating tachykinin receptor signaling pathway (6)
